Compounds and their targets, Probes & Drugs
Organism: Homo sapiens

PD081341: JAK2 (biochemical pActivity 7.8); JAK3 (biochemical pActivity 5.79)
PD085300: JAK2 (biochemical pActivity 7.92); JAK3 (biochemical pActivity 6.2)
PD084316: JAK2 (biochemical pActivity 7.92; cellular pActivity 6.16)
PD243103: JAK2 (biochemical pActivity 7.92; cellular pActivity 6.94); CYP3A4 (biochemical pActivity 5.34); JAK1 (cellular pActivity 6.96)
PD080825: JAK2 (biochemical pActivity 7.96); JAK3 (biochemical pActivity 6.27)
PD134161: JAK2 (biochemical pActivity 8.04); HDAC1 (biochemical pActivity 7.49); HDAC6 (biochemical pActivity 9.09)
PD082718: JAK2 (biochemical pActivity 8.05)
PD084718: JAK2 (biochemical pActivity 8.0; cellular pActivity 6.12)
PD134706: JAK2 (biochemical pActivity 8.1); HDAC1 (biochemical pActivity 5.77)
PD084141: JAK2 (biochemical pActivity 8.1); JAK3 (biochemical pActivity 6.03)
PD082734: JAK2 (biochemical pActivity 8.1); JAK3 (biochemical pActivity 7.04)
PD082411: JAK2 (biochemical pActivity 8.1; cellular pActivity 6.32)
PD083444: JAK2 (biochemical pActivity 8.22); JAK3 (biochemical pActivity 6.83)
PD082267: JAK2 (biochemical pActivity 8.22); JAK3 (biochemical pActivity 6.96)
Aromatic bicyclic compound 2: JAK2 (biochemical pActivity 8.22); SRC (biochemical pActivity 7.57)
FAK-IN-19: JAK2 (biochemical pActivity 8.23); PTK2 (biochemical pActivity 6.7)
PD085276: JAK2 (biochemical pActivity 8.4); JAK3 (biochemical pActivity 6.46)
PD128309: JAK2 (biochemical pActivity 8.46); JAK3 (biochemical pActivity 9.1); JAK1 (biochemical pActivity 8.38)
PD083865: JAK2 (biochemical pActivity 8.52; cellular pActivity 6.68)
PD134708: JAK2 (biochemical pActivity 8.7); HDAC1 (biochemical pActivity 6.42)
PD084589: JAK2 (biochemical pActivity 8.7; cellular pActivity 6.5)
PD132531: JAK2 (biochemical pActivity 9.05); FLT3 (biochemical pActivity 8.52)
Tetra-cyclic compound 1: JAK2 (biochemical pActivity 9.0; cellular pActivity 6.7)
PD172912: JAK2 (biochemical pActivity 9.85; cellular pActivity 8.81); CRBN (biochemical pActivity 7.71; cellular pActivity 7.71); JAK3 (cellular pActivity 9.51)
PD142249: JAK2 (cellular pActivity 6.6); JAK1 (cellular pActivity 8.1)
PD142248: JAK2 (cellular pActivity 7.1); JAK1 (cellular pActivity 8.6)
PD141934: JAK2 (cellular pActivity 7.4); JAK1 (cellular pActivity 8.4)
JP-3: JAK2 (cellular pActivity 7.6); JAK1 (cellular pActivity 8.6)
PD141931: JAK2 (cellular pActivity 7.6); JAK1 (cellular pActivity 8.7)
PD172911: JAK2 (cellular pActivity 7.85); CRBN (biochemical pActivity 8.95; cellular pActivity 8.95)
PD141938: JAK2 (cellular pActivity 8.0); JAK1 (cellular pActivity 8.7)
PD142253: JAK2 (cellular pActivity 8.1); JAK1 (cellular pActivity 8.3)
S-Ruxolitinib: JAK2 (cellular pActivity 8.3)
PD141921: JAK2 (cellular pActivity 9.4); JAK1 (cellular pActivity 7.9)
PD235300: JAK2 (covalent; biochemical pActivity 6.0; cellular pActivity 6.0)
PD235304: JAK2 (covalent; biochemical pActivity 6.21; cellular pActivity 6.21)
PD235302: JAK2 (covalent; biochemical pActivity 6.24; cellular pActivity 6.24)
PD235301: JAK2 (covalent; biochemical pActivity 6.25; cellular pActivity 6.25)
PD235303: JAK2 (covalent; biochemical pActivity 6.62; cellular pActivity 6.62)
PD235221: JAK2 (covalent; biochemical pActivity 6.68; cellular pActivity 6.68)
